Apis mellifera: curated Gene Ontology annotations
Source: UniProt-GOA
Evidence codes: EXP inferred from experiment; IC inferred by curator; IDA direct assay; IEP expression pattern; IMP mutant phenotype; IPI physical interaction; ISS sequence or structural similarity; NAS non-traceable author statement

apical plasma membrane (cellular component, GO:0016324)
- DSTYK (Dual serine/threonine and tyrosine protein kinase): located in, ISS

basolateral plasma membrane (cellular component, GO:0016323)
- DSTYK: located in, ISS

chromosome (cellular component, GO:0005694)
- Hex70a (Hexamerin 70a): located in, IDA PMID:36630080

cytoplasm (cellular component, GO:0005737)
- Mrjp1 (Major royal jelly protein 1): located in, EXP PMID:19203288
- Hex110 (Hexamerin 110): located in, EXP PMID:26466725; located in, EXP PMID:26954256
- Hex70c (Hexamerin 70c): located in, EXP PMID:26466725
- DSTYK: located in, ISS
- Hex70b (Hexamerin 70b): located in, EXP PMID:26466725
- Hex70a: located in, EXP PMID:22205988; located in, EXP PMID:36630080; located in, EXP PMID:26466725
- hex110 (Hexamerin 110): part of, IDA PMID:26954256

endocytic vesicle (cellular component, GO:0030139)
- Hex110: located in, IDA PMID:26466725
- Hex70c: located in, IDA PMID:26466725
- Hex70b: located in, IDA PMID:26466725

extracellular region (cellular component, GO:0005576)
- P85832 (Orcokinin peptides): located in, ISS
- APID73 (Apidaecins type 73): located in, EXP PMID:7929322; located in, EXP PMID:2676519
- P56587 (Tertiapin): located in, EXP PMID:9748337
- Mrjp1: located in, IDA PMID:30135511; located in, IDA PMID:19203288; located in, IDA PMID:15203237
- P85797 (Allatostatins): located in, ISS
- Q8ISL8 (Apisimin): located in, IDA PMID:30135511; located in, EXP PMID:20017154; located in, EXP PMID:12297291
- Hex110: located in, IDA PMID:26466725
- Hex70c: located in, IDA PMID:26466725
- A0A7M7H308 (Waprin-Thr1): located in, IDA PMID:36738900
- APD2 (Apidermin 2): located in, IDA PMID:36292906
- P35581 (Apidaecins type 22): located in, EXP PMID:7929322; located in, EXP PMID:2676519
- I1VC85 (Secapin-2): located in, EXP PMID:25017240
- Mrjp3 (Major royal jelly protein 3): located in, EXP PMID:31410279; located in, EXP PMID:15693061; located in, EXP PMID:15607658
- APID14 (Apidaecins type 14): located in, EXP PMID:2676519; located in, EXP PMID:7929322
- P56682 (Chymotrypsin inhibitor): located in, EXP PMID:10411628
- Crz (Pro-corazonin): located in, ISS
- P84759 (Jellein-3): located in, IDA PMID:15203237
- burs (Bursicon): located in, ISS
- Mrjp6 (Major royal jelly protein 6): located in, EXP PMID:15607658; located in, EXP PMID:31410279
- P02852 (Secapin): located in, EXP PMID:631126
- Q08169 (Hyaluronidase Api m2): located in, IDA PMID:6698011
- P01500 (Apamin): located in, EXP PMID:5601655
- Hex70b: located in, IDA PMID:26466725
- P85830 (Diuretic hormone class 2): located in, ISS
- MELT (Melittin): located in, EXP PMID:20472009; located in, EXP PMID:5592400; located in, EXP PMID:20403370
- Mrjp2 (Major royal jelly protein 2): located in, EXP PMID:15607658; located in, EXP PMID:9791542; located in, EXP PMID:14709007
- P85527 (Myosuppressin): located in, ISS
- P83563 (Allergen Api m 6.03 / Api m 6.04): located in, EXP PMID:11344362
- Mrjp5 (Major royal jelly protein 5): located in, EXP PMID:31410279; located in, EXP PMID:15607658
- PBAN (PBAN-type neuropeptides): located in, IDA PMID:17068263
- Mrjp4 (Major royal jelly protein 4): located in, EXP PMID:31410279; located in, EXP PMID:14709007; located in, EXP PMID:15607658
- Mrjp8 (Major royal jelly protein 8): located in, EXP PMID:15607658; located in, EXP PMID:18573272
- Mrjp7 (Major royal jelly protein 7): located in, EXP PMID:31410279; located in, EXP PMID:15607658
- Hex70a: located in, IDA PMID:26466725
- Mrjp9 (Major royal jelly protein 9): located in, EXP PMID:31410279; located in, EXP PMID:18573272; located in, EXP PMID:16112630

membrane (cellular component, GO:0016020)
- CAC (Voltage-dependent calcium channel type A subunit alpha-1): located in, ISS

nucleolus (cellular component, GO:0005730)
- Hex110: located in, IDA PMID:26954256
- Hex70a: located in, IDA PMID:36630080

nucleus (cellular component, GO:0005634)
- Hex110: located in, IDA PMID:34309096; located in, IDA PMID:26466725; located in, EXP PMID:26954256
- Hex70c: located in, IDA PMID:26466725
- Mblk-1 (Mushroom body large-type Kenyon cell-specific protein 1): located in, IC PMID:11829456
- Hex70b: located in, IDA PMID:26466725
- Hex70a: located in, IDA PMID:26466725; located in, IDA PMID:22205988; located in, EXP PMID:36630080
- hex110: part of, IDA PMID:26954256

phagocytic vesicle (cellular component, GO:0045335)
- Hex70a: located in, IDA PMID:26466725; located in, IDA PMID:36630080

plasma membrane (cellular component, GO:0005886)
- P86905 (Sensory neuron membrane protein 1): located in, ISS
- Q17053 (Rhodopsin, long-wavelength): located in, ISS

L-cysteine biosynthetic process (biological process, GO:0019344)
- CBS (Cystathionine beta-synthase): involved in, IDA PMID:29275181

antibacterial innate immune response (biological process, GO:0140367)
- APD2: involved in, IDA PMID:36292906

antifungal innate immune response (biological process, GO:0061760)
- APD2: involved in, IDA PMID:36292906

caste determination, influence by environmental factors (biological process, GO:0048650)
- Mrjp1: involved in, IDA PMID:21516106

chitin-based cuticle sclerotization (biological process, GO:0007593)
- burs: involved in, IMP PMID:15811337

cuticle pigmentation (biological process, GO:0048067)
- burs: involved in, IMP PMID:15811337

defense response to Gram-negative bacterium (biological process, GO:0050829)
- Mrjp1: involved in, IDA PMID:15203237
- P84759: involved in, IDA PMID:15203237

defense response to Gram-positive bacterium (biological process, GO:0050830)
- Mrjp1: involved in, IDA PMID:15203237
- P84759: involved in, IDA PMID:15203237

defense response to fungus (biological process, GO:0050832)
- Mrjp1: involved in, IDA PMID:15203237
- P84759: involved in, IDA PMID:15203237

detection of light stimulus involved in visual perception (biological process, GO:0050908)
- BLOP (Opsin, blue-sensitive): involved in, IDA PMID:9502802

memory (biological process, GO:0007613)
- Mblk-1: involved in, NAS PMID:11881813

multicellular organism adhesion to substrate (biological process, GO:0022609)
- Mrjp1: involved in, IDA PMID:29551410
- Q8ISL8: involved in, IDA PMID:29551410

negative regulation of inward rectifier potassium channel activity (biological process, GO:1903609)
- P01500: involved in, IDA PMID:12382077; involved in, IDA PMID:20562108

negative regulation of potassium ion transmembrane transport (biological process, GO:1901380)
- P01500: involved in, IDA PMID:6122211

negative regulation of potassium ion transmembrane transporter activity (biological process, GO:1901017)
- P01500: involved in, IDA PMID:17142458

neuropeptide signaling pathway (biological process, GO:0007218)
- PBAN: involved in, ISS

olfactory learning (biological process, GO:0008355)
- B9VMQ4 (Carboxylesterase type B domain-containing protein): involved in, IMP PMID:20161754

positive regulation of DNA-templated transcription (biological process, GO:0045893)
- Mblk-1: involved in, IDA PMID:12637500

positive regulation of heart contraction (biological process, GO:0045823)
- Crz: involved in, ISS

sensory perception (biological process, GO:0007600)
- B9VMQ4: involved in, IMP PMID:20161754

venom-mediated disruption of cell wall in another organism (biological process, GO:0044278)
- A0A7M7H308: involved in, IDA PMID:36738900

venom-mediated disruption of extracellular matrix in another organism (biological process, GO:0044523)
- Q08169: involved in, IDA PMID:6698011

venom-mediated increase of sensory perception of pain (biological process, GO:0044742)
- I1VC85: involved in, IDA PMID:25017240

venom-mediated perturbation of biological process (biological process, GO:0035738)
- P02852: involved in, IDA PMID:1248464
- P01500: involved in, IDA PMID:1248464

IgE binding (molecular function, GO:0019863)
- Q08169: enables, IDA PMID:39591253

alpha,alpha-trehalase activity (molecular function, GO:0004555)
- A8J4S9 (Trehalase): enables, EXP PMID:11826961; enables, EXP PMID:17827701

calcium ion binding (molecular function, GO:0005509)
- P00630 (Phospholipase A2): enables, IDA PMID:2274788

carbohydrate binding (molecular function, GO:0030246)
- APD2: enables, IDA PMID:36292906

cystathionine beta-synthase activity (molecular function, GO:0004122)
- CBS: enables, EXP PMID:29275181

double-stranded RNA binding (molecular function, GO:0003725)
- Mrjp3: enables, IDA PMID:31051140

heme binding (molecular function, GO:0020037)
- CBS: enables, IDA PMID:29275181

hormone activity (molecular function, GO:0005179)
- burs: enables, IMP PMID:15811337

hyalurononglucosaminidase activity (molecular function, GO:0004415)
- Q08169: enables, IDA PMID:6698011

inward rectifier potassium channel inhibitor activity (molecular function, GO:0070320)
- P01500: enables, IDA PMID:12382077; enables, IDA PMID:20562108

lipid binding (molecular function, GO:0008289)
- MELT: enables, IDA PMID:32923684

molecular function inhibitor activity (molecular function, GO:0140678)
- MELT: enables, IEP PMID:32923684

myostimulatory hormone activity (molecular function, GO:0016084)
- PBAN: enables, ISS

neuropeptide hormone activity (molecular function, GO:0005184)
- Crz: enables, ISS
- PBAN: enables, ISS

nutrient reservoir activity (molecular function, GO:0045735)
- Hex70b: enables, IDA PMID:16055147
- Hex70a: enables, IDA PMID:22205988; enables, IDA PMID:36630080

peptidase inhibitor activity (molecular function, GO:0030414)
- A0A7M7H308: enables, IDA PMID:36738900

photoreceptor activity (molecular function, GO:0009881)
- UVOP (Opsin, ultraviolet-sensitive): enables, IDA PMID:9502802

potassium channel inhibitor activity (molecular function, GO:0019870)
- P01500: enables, IDA PMID:17142458; enables, IDA PMID:28108814; enables, IDA PMID:6122211

protein binding (molecular function, GO:0005515)
- Mrjp1: enables, IPI with UniProtKB:Q8ISL8 PMID:29551410; enables, IPI with UniProtKB:Q8ISL8 PMID:33293513; enables, IPI with UniProtKB:Q8ISL8 PMID:30135511
- Q8ISL8: enables, IPI with UniProtKB:O18330 PMID:29551410; enables, IPI with UniProtKB:O18330 PMID:30135511; enables, IPI with UniProtKB:O18330 PMID:33293513
- MELT: enables, IPI with UniProtKB:P02489 PMID:31762096

protein serine kinase activity (molecular function, GO:0106310)
- DSTYK: enables, ISS

protein tyrosine kinase activity (molecular function, GO:0004713)
- DSTYK: enables, ISS

pyridoxal phosphate binding (molecular function, GO:0030170)
- CBS: enables, IDA PMID:29275181

sequence-specific DNA binding (molecular function, GO:0043565)
- Mblk-1: enables, IDA PMID:11829456

single-stranded RNA binding (molecular function, GO:0003727)
- Mrjp3: enables, IDA PMID:31051140

sterol binding (molecular function, GO:0032934)
- Mrjp1: enables, IPI with 24-methylenecholesterol PMID:30135511; enables, IPI with 24-methylenecholesterol PMID:33293513
- Q8ISL8: enables, IPI with 24-methylenecholesterol PMID:30135511; enables, IPI with 24-methylenecholesterol PMID:33293513

toxin activity (molecular function, GO:0090729)
- P02852: enables, IDA PMID:1248464
- P01500: enables, IDA PMID:1248464
